GO term: metanephric interstitial fibroblast development
Species: Rattus norvegicus
Database: Gene Ontology annotations
Description: The process whose specific outcome is the progression of a metanephric interstitial fibroblast over time, from its formation to the mature structure.
Identifier: GO:0072259
Synonyms: metanephros interstitial cell development
Parent terms: is a renal interstitial fibroblast development; part of metanephric interstitial fibroblast differentiation
Aspect: biological process
Evidence codes: ISO sequence orthology; ISS sequence or structural similarity

Genes annotated directly (1):
- Osr1 (odd-skipped related transcription factor 1): involved in, ISS; ISO
